Relations of Homo sapiens SEZ6 in curated interaction databases, through Pathway Commons

SEZ6 interacts with APEX1 (BioGRID) [PMID 28986522]; CHDH (IntAct/BioGRID) [PMID 21900206]; LMF1 (BioGRID) [PMID 33961781]; METAP2 (BioGRID) [PMID 33961781]; PRNP (BioGRID) [PMID 36543142]; RPL23 (BioGRID) [PMID 33961781]; SNX17 (BioGRID) [PMID 33961781]; TNK2 (IntAct/HPRD) [PMID 16169070]; UBQLN2 (IntAct/BioGRID) [PMID 32296183].